# Phosphatidylinositol-4,5-bisphosphate Phosphatase Activity (GO:0106019)

Organism: Homo sapiens
Source: Enrichr library GO Molecular Function 2026
Set type: genes annotated to a Gene Ontology molecular function
Resource: http://www.geneontology.org/

Genes (9):
- OCRL (OCRL inositol polyphosphate-5-phosphatase)
- INPP5K (inositol polyphosphate-5-phosphatase K)
- SYNJ1 (synaptojanin 1)
- PIP4P1 (phosphatidylinositol-4,5-bisphosphate 4-phosphatase 1)
- INPP5J (inositol polyphosphate-5-phosphatase J)
- SYNJ2 (synaptojanin 2)
- INPP5B (inositol polyphosphate-5-phosphatase B)
- INPP5E (inositol polyphosphate-5-phosphatase E)
- PIP4P2 (phosphatidylinositol-4,5-bisphosphate 4-phosphatase 2)
